Phenotype: increased pruritus
Species: Mus musculus
Database: Mouse Genome Informatics, Mammalian Phenotype annotations of single-gene genotypes
Description: abnormal presence or increased intensity of an uncomfortable sensation resulting from irritation of the skin or mucous membranes that evokes the desire or reflex to rub or scratch
Identifier: MP:0010072
Synonyms: increased itch reponse; increased itchiness
Parent terms: is a abnormal pruritus

Genes whose perturbation gives this phenotype (5):
- Kcnt1 (potassium channel, subfamily T, member 1): Kcnt1<tm1.2Clin>/Kcnt1<tm1.2Clin> PMID:26559620; Kcnt1<tm1.2Clin>/Kcnt1<+> PMID:26559620
- Tuft1 (tuftelin 1): Tuft1<tm1a(KOMP)Wtsi>/Tuft1<tm1a(KOMP)Wtsi> PMID:37716648
- Sharpin (SHANK-associated RH domain interacting protein): Sharpin<cpdm>/Sharpin<cpdm> PMID:8774148
- Col17a1 (collagen, type XVII, alpha 1): Col17a1<tm1Tiin>/Col17a1<tm1Tiin> PMID:25310407
- Traf3ip2 (TRAF3 interacting protein 2): Traf3ip2<adjm>/Traf3ip2<adjm> PMID:20660351
